# NONMMUG000903

Organism: Mus musculus
Source: miEAA, NPInter mature

microRNAs (4):
mmu-miR-137-3p, mmu-miR-295-3p, mmu-miR-302c-3p, mmu-miR-325-3p
